# gap junction assembly

Organism: Mus musculus
Source: Gene Ontology annotations
Aspect: biological process
Evidence codes: IBA biological aspect of ancestor; IEA electronic annotation; IMP mutant phenotype; ISO sequence orthology; ISS sequence or structural similarity

Assembly of gap junctions, which are found in most animal tissues, and serve as direct connections between the cytoplasms of adjacent cells. They provide open channels through the plasma membrane, allowing ions and small molecules (less than approximately a thousand daltons) to diffuse freely between neighboring cells, but preventing the passage of proteins and nucleic acids.

Genes annotated directly (7):
- Gjb2 (gap junction protein, beta 2): acts upstream of or within, IMP (occurs in cochlea) PMID:24590285 | involved in, IBA; IEA; ISO
- Gjb6 (gap junction protein, beta 6): involved in, IEA; ISO
- Gjd3 (gap junction protein, delta 3): involved in, IEA; ISO; ISS PMID:12154091
- Gjc1 (gap junction protein, gamma 1): involved in, IMP PMID:22982984
- Gja5 (gap junction protein, alpha 5): involved in, IEA; ISO
- Pkp2 (plakophilin 2): involved in, ISO; IEA
- Ctnna1 (catenin alpha 1): involved in, IEA

Identifier: GO:0016264
Parent terms: is a cell-cell junction assembly
